# MIT1 (Mit1p)

Organism: Saccharomyces cerevisiae
Source: TFLink, small-scale evidence

Targets (1):
- FLO11 (Flo11p): northern blot [Yeastract]; PMID 25009170, 24170807
